# response to caffeine

Organism: Homo sapiens
Source: miEAA, miRPathDB GO Biological process mature

microRNAs (1):
- hsa-miR-130a-3p
